# GOBP_SODIUM_ION_TRANSPORT

Organism: Homo sapiens
Source: MSigDB 2026.2.Hs, GO biological process

sodium ion transport

Members (225):
P2RX4 SCN3B SCN1B MCOLN1 ACTN4 NOS1 UNC79 SLC4A8 SLC12A3 FXYD6P3 ATP1A4 TPCN1 SLC9A2 SCNN1G SCNN1A PKP2 SLC6A4 TRPM5 SLC38A4 SLC24A4 NEDD4 SLC5A1 NKAIN3 SLC38A1 TRPM4
FGF13 SLC17A3 SLC13A3 SLC6A14 OSR1 SHROOM2 CNKSR3 MIR192 SLC38A2 NEDD4L SCN10A ATP1B4 SLC5A12 SLC13A2 TRPV3 SLC9A4 SLC6A9 EDNRB SLC41A1 SLC12A2 SLC8A1 SCN9A NALCN ATP1A3 SLC17A2
CATSPER3 KCNE3 SLC6A5 KLHL3 AGT NDUFA9 TESC KCNK9 WNK2 GRIN1 SLC6A3 DMD SCNN1B WNK1 ATP1A2 KCNK1 SLC34A2 SLC6A15 WNK3 SLC5A8 SLC34A1 SLC4A7 SLC6A18 SLC17A6 SLC6A6
CNGB1 SLC13A4 SLC28A3 TMEM65 MIR24-1 SLC34A3 SLC6A2 SLC38A7 SCN7A SCN1A SLC9A6 NKAIN2 GPD1L SLC20A2 SLC5A6 SLC17A8 HCN3 HCN2 UNC80 PRKCE SCN4A SLC9A3 PKD2L1 SLC24A1 OXSR1
SCN11A SLC6A16 SLC9A8 ANK3 SLC4A10 SLC13A5 SGK1 PKD2 RANGRF ASIC5 HCN4 SLC9A7 FXYD1 CAMK2D DLG1 FXYD5 CATSPER4 ATP1B1 SLC6A13 CNGA2 NALF1 SLC17A1 SLC9C1 MIR448 GRIN2A
FXYD4 HCN1 ATP2B4 ASIC4 SLMAP TMEM43 ATP12A SLC8A2 SLC6A7 KCNK3 COMMD1 SLC24A3 STK39 SLC5A3 ATP4A ASIC2 AHCYL1 PCSK9 P2RX7 ATP1B2 SLC12A1 SCN3A FGF12 SLC4A5 SLC9A1
SCN4B SCN2A NKAIN4 SLC9B1 MAGED2 ATP4B CNNM4 FXYD7 SPTBN4 TPCN2 SLC38A5 SLC5A5 SIK1 FXYD2 SLC6A11 ATP1A1 SCNN1D SLC60A2 YWHAH SLC20A1 CNGA1 SLC41A3 SCN5A SLC6A1 SLC8B1
SLC13A1 PTPN3 CAV3 NKX2-5 EDN1 NKAIN1 SLC17A7 SLC5A10 MCOLN3 SLC9A9 PRSS8 SLC8A3 SLC23A1 CNGA4 SLC6A17 SLC5A11 SLC24A2 ATP1B3 SLC6A19 SLC4A11 DRD2 PER1 KCNQ1 ASIC1 SLC6A12
SLC9B2 SLC6A8 SCN8A EDNRA UTRN SLC9A5 CHP1 SLC24A5 BPIFA1 SLC17A4 SLC6A20 CLCNKB SLC4A9 SLC5A2 FXYD3 COMMD3 ASIC3 FXYD6 ANO6 SLC4A4 SLC5A9 SNTA1 WNK4 SLC9C2 SCN2B

Exact source: GO:0006814
